gallbladder cancer
Xenopus tropicalis, Alliance of Genome Resources disease annotations

A biliary tract cancer that is located in the gallbladder.

Identifier: DOID:3121
Synonyms: cancer of gallbladder; gallbladder Ca; gall bladder cancer; gall bladder cancers; gallbladder cancers; localized malignant gallbladder neoplasm
Parent terms: is a biliary tract cancer; is a Gallbladder Neoplasms
Child terms with annotated genes: gallbladder carcinoma (28)
Evidence codes: IEA electronic annotation

Associated genes (19):
- apc (adenomatous polyposis coli): implicated via orthology, IEA based on APC (Hsa)
- apob (apolipoprotein B): implicated via orthology, IEA based on APOB (Hsa)
- apoe (apolipoprotein E): implicated via orthology, IEA based on APOE (Hsa)
- axin2 (axin 2): implicated via orthology, IEA based on AXIN2 (Hsa)
- bub1b (BUB1B, mitotic checkpoint serine/threonine kinase): marker via orthology, IEA based on BUB1B (Hsa)
- calr (calreticulin): marker via orthology, IEA based on CALR (Hsa)
- ccr2 (chemokine (C-C motif) receptor 2): implicated via orthology, IEA based on CCR5 (Hsa)
- cyp17a1 (cytochrome P450 family 17 subfamily A member 1): implicated via orthology, IEA based on CYP17A1 (Hsa)
- cyp1a1 (cytochrome P450 family 1 subfamily A member 1): implicated via orthology, IEA based on CYP1A1 (Hsa)
- dpyd (dihydropyrimidine dehydrogenase): marker via orthology, IEA based on DPYD (Hsa)
- egf (epidermal growth factor): marker via orthology, IEA based on EGF (Hsa) | implicated via orthology, IEA based on EGF (Hsa)
- gli1 (GLI family zinc finger 1): implicated via orthology, IEA based on GLI1 (Hsa)
- gstm1 (glutathione S-transferase mu 1): marker via orthology, IEA based on GSTM1 (Hsa)
- junb (jun B proto-oncogene): marker via orthology, IEA based on JUNB (Hsa)
- keap1 (kelch like ECH associated protein 1): implicated via orthology, IEA based on KEAP1 (Hsa)
- lrp1b (LDL receptor related protein 1B): implicated via orthology, IEA based on LRP1B (Hsa)
- rbp4 (retinol binding protein 4): marker via orthology, IEA based on RBP4 (Hsa)
- rictor (RPTOR independent companion of MTOR, complex 2): implicated via orthology, IEA based on RICTOR (Hsa)
- xrcc1 (X-ray repair complementing defective repair in Chinese hamster cells 1): implicated via orthology, IEA based on XRCC1 (Hsa)

Further genes annotated to more specific terms (28):
gpx3, ptch1, abo.4, ifitm1, cfl1, LOC116406760, LOC100491908, birc2, abo, tjp1, cdk1, tymp, LOC100491742, il10, ubr5, antxr1, clptm1l, LOC100491571, ace, LOC101734865, mtus1, abo.2, LOC100492907, ddr2, tert,
tgfa, actr3, rac1
